Organism: Mus musculus
Source: miEAA, GO Annotations indirect mature

microRNAs (2):
- mmu-miR-122-5p
- mmu-miR-124-3p

microRNA set: regulation of vitamin metabolic process (GO:0030656)
